Liver Diseases
Homo sapiens, Enrichr library PhenGenI Association 2021

Set type: genes mapped to variants associated with a trait
Resource: https://www.ncbi.nlm.nih.gov/gap/phegeni

Genes (18):
- PFN1P10 (profilin 1 pseudogene 10)
- BRINP1 (BMP/retinoic acid inducible neural specific 1)
- LOC401287
- ADAMTS13 (ADAM metallopeptidase with thrombospondin type 1 motif 13)
- JMJD1C (jumonji domain containing 1C)
- PNPLA3 (patatin like domain 3, 1-acylglycerol-3-phosphate O-acyltransferase)
- THBS2 (thrombospondin 2)
- LRRC75B (leucine rich repeat containing 75B)
- TPM4P1 (TPM4 pseudogene 1)
- LINC01363 (long independently transcribed non-coding RNA 1363)
- CACFD1 (calcium channel flower domain containing 1)
- CPN1 (carboxypeptidase N subunit 1)
- ABO (ABO, alpha 1-3-N-acetylgalactosaminyltransferase and alpha 1-3-galactosyltransferase)
- GGT1 (gamma-glutamyltransferase 1)
- ALPL (alkaline phosphatase, biomineralization associated)
- GPLD1 (glycosylphosphatidylinositol specific phospholipase D1)
- C12orf43 (chromosome 12 open reading frame 43)
- MIR147A (microRNA 147a)
